# response to amyloid-beta

Organism: Homo sapiens
Source: Gene Ontology annotations
Aspect: biological process
Evidence codes: IDA direct assay; IEA electronic annotation; IGI genetic interaction; ISS sequence or structural similarity; TAS traceable author statement

Any process that results in a change in state or activity of a cell or an organism (in terms of movement, secretion, enzyme production, gene expression, etc.) as a result of a amyloid-beta stimulus.

Genes annotated directly (14):
- AGER (advanced glycosylation end-product specific receptor): involved in, TAS (occurs in hippocampal formation) PMID:18367618; TAS (occurs in hippocampal formation; occurs in cerebral cortex) PMID:20739563; ISS (occurs in entorhinal cortex); IEA
- CACNA1A (calcium voltage-gated channel subunit alpha1 A): involved in, IDA (causally upstream of negative regulation of high voltage-gated calcium channel activity; causally upstream of negative regulation of calcium ion transmembrane transport via high voltage-gated calcium channel; causally upstream of negative regulation of synaptic vesicle exocytosis; causally upstream of modulation of chemical synaptic transmission) PMID:18216187; IDA PMID:23376566
- CACNA1B (calcium voltage-gated channel subunit alpha1 B): involved in, IDA PMID:23376566
- CALCR (calcitonin receptor): involved in, IGI with RAMP3 PMID:22500019
- CHRNA7 (cholinergic receptor nicotinic alpha 7 subunit): involved in, ISS (occurs in hippocampal formation; regulates long-term synaptic potentiation; occurs in hippocampal formation; regulates learning or memory); IEA
- FYN (FYN proto-oncogene, Src family tyrosine kinase): involved in, ISS (occurs in cerebral cortex neuron); IEA
- MIR200C (microRNA 200c): involved in, ISS PMID:28008308; ISS (occurs in neuron) PMID:28008308
- MMP12 (matrix metallopeptidase 12): involved in, TAS PMID:28912710
- MMP13 (matrix metallopeptidase 13): involved in, TAS PMID:28912710
- MMP2 (matrix metallopeptidase 2): involved in, ISS (happens during late adult stage; occurs in microglial cell); IEA
- MMP3 (matrix metallopeptidase 3): involved in, TAS PMID:28912710
- MMP9 (matrix metallopeptidase 9): involved in, ISS (occurs in microglial cell); IEA
- PRNP (prion protein (Kanno blood group)): involved in, ISS (occurs in cerebral cortex neuron); IEA
- RAMP3 (receptor activity modifying protein 3): involved in, IGI with CALCR PMID:22500019

Complexes and other annotated entities (1):
- Amylin receptor 3 complex: involved in, IDA PMID:22500019

Further genes annotated to more specific terms (43):
- ABCC1 (ATP binding cassette subfamily C member 1 (ABCC1 blood group))
- ADRB2 (adrenoceptor beta 2)
- APP (amyloid beta precursor protein)
- ATP1A3 (ATPase Na+/K+ transporting subunit alpha 3)
- BACE1 (beta-secretase 1)
- CACNA2D1 (calcium voltage-gated channel auxiliary subunit alpha2delta 1)
- CACNB1 (calcium voltage-gated channel auxiliary subunit beta 1)
- CASP4 (caspase 4)
- CD36 (CD36 molecule (CD36 blood group))
- CDK5 (cyclin dependent kinase 5)
- EPHA4 (EPH receptor A4)
- EPHB2 (EPH receptor B2)
- FCGR2B (Fc gamma receptor IIb)
- FOXO3 (forkhead box O3)
- FPR2 (formyl peptide receptor 2)
- GJA1 (gap junction protein alpha 1)
- GRM5 (glutamate metabotropic receptor 5)
- GSK3B (glycogen synthase kinase 3 beta)
- ICAM1 (intercellular adhesion molecule 1)
- IGF1 (insulin like growth factor 1)
- IGF1R (insulin like growth factor 1 receptor)
- ITGA4 (integrin subunit alpha 4)
- LCN2 (lipocalin 2)
- LGMN (legumain)
- LRP1 (LDL receptor related protein 1)
- MIR106B (microRNA 106b)
- MIR140 (microRNA 140)
- MIR146A (microRNA 146a)
- MIR200A (microRNA 200a)
- MIR98 (microRNA 98)
- MIRLET7F1 (microRNA let-7f-1)
- MT-RNR2 (mitochondrially encoded 16S RNA)
- NGFR (nerve growth factor receptor)
- PARP1 (poly(ADP-ribose) polymerase 1)
- PSEN1 (presenilin 1)
- SNX6 (sorting nexin 6)
- SYK (spleen associated tyrosine kinase)
- TLR4 (toll like receptor 4)
- TLR6 (toll like receptor 6)
- TNF (tumor necrosis factor)
- TREM2 (triggering receptor expressed on myeloid cells 2)
- TYROBP (transmembrane immune signaling adaptor TYROBP)
- VCAM1 (vascular cell adhesion molecule 1)

Identifier: GO:1904645
Synonyms: response to beta-amyloid
Parent terms: is a response to nitrogen compound; is a response to oxygen-containing compound
Child terms with annotated genes: cellular response to amyloid-beta (47)
